Structure: molar dental papilla
Species: Mus musculus
Database: Alliance of Genome Resources curated wild-type expression
Identifier: EMAPA:32882
Parent terms: is a dental papilla; part of molar mesenchyme
Child terms with annotated genes: lower jaw molar dental papilla (83); upper jaw molar dental papilla (18)
Aspect: anatomical structure

Genes expressed here (89):
- Amelx (amelogenin, X-linked): (TS27, immunohistochemistry) PMID:27494172; (TS26, immunohistochemistry) PMID:27494172; 1 more
- Ankrd11 (ankyrin repeat domain 11): (TS22, immunohistochemistry) PMID:33996804
- Ano3 (anoctamin 3): (TS22, RNA in situ) PMID:19059364
- Ano6 (anoctamin 6): (TS28, RNA in situ) PMID:19059364
- Arnt (aryl hydrocarbon receptor nuclear translocator): (TS27, immunohistochemistry) PMID:12068950
- Atf6 (activating transcription factor 6): (TS27, RNA in situ) PMID:32758541; (TS27, immunohistochemistry) PMID:32758541
- Axin2 (axin 2): (TS28, knock-in reporter) PMID:19653310
- Barx1 (BarH-like homeobox 1): (TS26, RNA in situ) PMID:9541211; (TS24, RNA in situ) PMID:9541211
- Bmp2 (bone morphogenetic protein 2): (TS27, RNA in situ) PMID:2226202; (TS22, RNA in situ) PMID:2226202
- Bmp4 (bone morphogenetic protein 4): (TS22, RNA in situ) PMID:38871845; (TS22, RNA in situ) PMID:21246660; 1 more
- Ccn2 (cellular communication network factor 2): (TS27, RNA in situ) PMID:12712324
- Cd163 (CD163 antigen): (TS26, immunohistochemistry) PMID:35338195
- Cd68 (CD68 antigen): (TS26, immunohistochemistry) PMID:35338195
- Chrna7 (cholinergic receptor, nicotinic, alpha polypeptide 7): (TS22, knock-in reporter) PMID:22666322
- Cpne7 (copine VII): (TS28, immunohistochemistry) PMID:30863901
- Dlx3 (distal-less homeobox 3): (TS24, RNA in situ) PMID:11180832
- Dlx4 (distal-less homeobox 4): (TS24, RNA in situ) PMID:11180832
- Dlx5 (distal-less homeobox 5): (TS24, RNA in situ) PMID:11180832
- Dlx6 (distal-less homeobox 6): (TS24, RNA in situ) PMID:11180832
- Dspp (dentin sialophosphoprotein): (TS27, RNA in situ) PMID:29155305; (TS27, RNA in situ) PMID:21246660; 1 more
- Eif2ak3 (eukaryotic translation initiation factor 2 alpha kinase 3): (TS27, RNA in situ) PMID:32758541
- Eif3i (eukaryotic translation initiation factor 3, subunit I): (TS28, immunohistochemistry) PMID:22260994; (TS27, immunohistochemistry) PMID:22260994
- Ercc3 (excision repair cross-complementing rodent repair deficiency, complementation group 3): (TS27, RNA in situ) PMID:23239958; (TS24, RNA in situ) PMID:23239958; 1 more
- Ern1 (endoplasmic reticulum to nucleus signalling 1): (TS27, immunohistochemistry) PMID:32758541; (TS27, RNA in situ) PMID:32758541
- Evc2 (EvC ciliary complex subunit 2): (TS24, RNA in situ) PMID:23239958; (TS27, RNA in situ) PMID:23239958; 1 more
- Fhl2 (four and a half LIM domains 2): (TS22, immunohistochemistry) PMID:26759258; (TS24, immunohistochemistry) PMID:26759258
- Fosb (Fos B proto-oncogene, AP-1 transcription factor subunit): (TS23, RNA in situ) PMID:41573682; (TS22, RNA in situ) PMID:41573682; 1 more
- Foxj1 (forkhead box J1): (TS27, immunohistochemistry) PMID:18723525
- Frzb (frizzled-related protein): (TS23, RNA in situ) PMID:10415363; (TS22, RNA in situ) PMID:10415363
- Has2 (hyaluronan synthase 2): (TS22, RNA in situ) PMID:27289075; (TS24, RNA in situ) PMID:27289075; 2 more
- Hey1 (hairy/enhancer-of-split related with YRPW motif 1): (TS27, RNA in situ) PMID:29155305; (TS25, RNA in situ) PMID:29155305; 3 more
- Homer1 (homer scaffolding protein 1): (TS27, immunohistochemistry) PMID:32070057; (TS28, RNA in situ) PMID:32070057; 2 more
- Homer2 (homer scaffolding protein 2): (TS28, RNA in situ) PMID:32070057; (TS27, RNA in situ) PMID:32070057; 2 more
- Homer3 (homer scaffolding protein 3): (TS27, immunohistochemistry) PMID:32070057; (TS28, immunohistochemistry) PMID:32070057; 2 more
- Hspg2 (perlecan (heparan sulfate proteoglycan 2)): (TS26, immunohistochemistry) PMID:15928325; (TS24, RNA in situ) PMID:15928325; 1 more
- Hyal2 (hyaluronoglucosaminidase 2): (TS24, immunohistochemistry) PMID:38490466
- Il11ra1 (interleukin 11 receptor subunit alpha 1): (TS25, RNA in situ) PMID:21741611
- Itga6 (integrin alpha 6): (TS24, immunohistochemistry) PMID:8834471
- Itgb1 (integrin beta 1 (fibronectin receptor beta)): (TS25, immunohistochemistry) PMID:23722005; (TS24, immunohistochemistry) PMID:8834471; 2 more
- Klf10 (Kruppel-like transcription factor 10): (TS23, immunohistochemistry) PMID:26310138; (TS22, immunohistochemistry) PMID:26310138; 1 more
- Lef1 (lymphoid enhancer binding factor 1): (TS22, RNA in situ) PMID:38871845; (TS24, RNA in situ) PMID:38871845
- Lfng (LFNG O-fucosylpeptide 3-beta-N-acetylglucosaminyltransferase): (TS24, RNA in situ) PMID:10704873; (TS25, RNA in situ) PMID:10704873; 1 more
- Lgr4 (leucine-rich repeat-containing G protein-coupled receptor 4): (TS26, RNA in situ) PMID:24616052
- Lgr6 (leucine-rich repeat-containing G protein-coupled receptor 6): (TS26, RNA in situ) PMID:24616052
- Lypd1 (Ly6/Plaur domain containing 1): (TS24, RNA in situ) PMID:36963497; (TS23, RNA in situ) PMID:36963497; 1 more
- Lyve1 (lymphatic vessel endothelial hyaluronan receptor 1): (TS26, immunohistochemistry) PMID:35338195
- Map2k1 (mitogen-activated protein kinase kinase 1): (TS27, RNA in situ) PMID:23239958; (TS24, RNA in situ) PMID:23239958; 1 more
- Mdk (midkine): (TS23, RNA in situ) PMID:7698992
- Msx1 (msh homeobox 1): (TS22, RNA in situ) PMID:1680043; (TS22, RNA in situ) PMID:21246660; 1 more
- Mtnr1a (melatonin receptor 1A): (TS27, immunohistochemistry) PMID:27494172; (TS28, immunohistochemistry) PMID:27494172; 1 more
- Mtnr1b (melatonin receptor 1B): (TS28, immunohistochemistry) PMID:27494172; (TS27, immunohistochemistry) PMID:27494172; 1 more
- Notum (notum palmitoleoyl-protein carboxylesterase): (TS26, RNA in situ) PMID:38871845; (TS24, RNA in situ) PMID:38871845; 1 more
- Nucleolin (nucleolin multifunctional protein): (TS28, immunohistochemistry) PMID:30863901
- Numb (NUMB endocytic adaptor protein): (TS27, immunohistochemistry) PMID:23841055
- Orai1 (ORAI calcium release-activated calcium modulator 1): (TS28, immunohistochemistry) PMID:26178077
- Pou3f1 (POU domain, class 3, transcription factor 1): (TS28, RT-PCR) PMID:17948256
- Ppp3ca (protein phosphatase 3, catalytic subunit, alpha isoform): (TS28, immunohistochemistry) PMID:22984995; (TS27, immunohistochemistry) PMID:22984995
- Ppp3cb (protein phosphatase 3, catalytic subunit, beta isoform): (TS28, immunohistochemistry) PMID:22984995; (TS27, immunohistochemistry) PMID:22984995
- Ppp3r1 (protein phosphatase 3, regulatory subunit B, alpha isoform (calcineurin B, type I)): (TS27, immunohistochemistry) PMID:22984995; (TS28, immunohistochemistry) PMID:22984995
- Prrx1 (paired related homeobox 1): (TS22, immunohistochemistry) PMID:32188878
- Ptn (pleiotrophin): (TS28, immunohistochemistry) PMID:22382872
- Rarg (retinoic acid receptor, gamma): (TS22, RNA in situ) PMID:1966045
- Rbp1 (retinol binding protein 1, cellular): (TS22, RNA in situ) PMID:1966045
- Robo1 (roundabout guidance receptor 1): (TS24, RNA in situ) PMID:11520671; (TS22, RNA in situ) PMID:11520671
- Robo2 (roundabout guidance receptor 2): (TS24, RNA in situ) PMID:11520671
- Ror2 (receptor tyrosine kinase-like orphan receptor 2): (TS27, RNA in situ) PMID:21246660
- Rps6ka1 (ribosomal protein S6 kinase A1): (TS26, RNA in situ) PMID:24416220
- Rps6ka2 (ribosomal protein S6 kinase A2): (TS22, RNA in situ) PMID:24416220; (TS24, RNA in situ) PMID:24416220; 1 more
- Rps6ka3 (ribosomal protein S6 kinase A3): (TS24, RNA in situ) PMID:24416220; (TS26, RNA in situ) PMID:24416220; 1 more
- Rps6ka6 (ribosomal protein S6 kinase A6): (TS26, RNA in situ) PMID:24416220; (TS24, RNA in situ) PMID:24416220; 1 more
- Rspo1 (R-spondin 1): (TS26, RNA in situ) PMID:24616052
- Rspo2 (R-spondin 2): (TS26, RNA in situ) PMID:24616052; (TS22, RNA in situ) PMID:24616052
- Rspo4 (R-spondin 4): (TS22, RNA in situ) PMID:24616052; (TS26, RNA in situ) PMID:24616052
- Runx2 (runt related transcription factor 2): (TS24, immunohistochemistry) PMID:26759258; (TS22, immunohistochemistry) PMID:26759258
- Sdc4 (syndecan 4): (TS28, immunohistochemistry) PMID:25174688
- Slc10a7 (solute carrier family 10 (sodium/bile acid cotransporter family), member 7): (TS26, RNA in situ) PMID:31191616
- Slit2 (slit guidance ligand 2): (TS22, RNA in situ) PMID:11520671; (TS24, RNA in situ) PMID:11520671; 1 more
- Slit3 (slit guidance ligand 3): (TS22, RNA in situ) PMID:11520671; (TS24, RNA in situ) PMID:11520671
- Smoc2 (SPARC related modular calcium binding 2): (TS22, RNA in situ) PMID:22152679
- Sox2 (SRY (sex determining region Y)-box 2): (TS27, RNA in situ) PMID:22835638; (TS28, RNA in situ) PMID:22835638
- Sox9 (SRY (sex determining region Y)-box 9): (TS26, RNA in situ) PMID:9541211; (TS24, RNA in situ) PMID:9541211
- Sp6 (trans-acting transcription factor 6): (TS26, RNA in situ) PMID:14551215
- Tent5a (terminal nucleotidyltransferase 5A): (TS24, RNA in situ) PMID:19740458; (TS25, RNA in situ) PMID:19740458; 1 more
- Tfap2b (transcription factor AP-2 beta): (TS24, RNA in situ) PMID:22639370
- Tnc (tenascin C): (TS27, immunohistochemistry) PMID:2451586
- Vcan (versican): (TS22, immunohistochemistry) PMID:31034318; (TS26, immunohistochemistry) PMID:31034318; 2 more
- Wif1 (Wnt inhibitory factor 1): (TS22, immunohistochemistry) PMID:25893927; (TS24, RNA in situ) PMID:25893927; 2 more
- Wnt5a (WNT family member 5A): (TS23, RNA in situ) PMID:10415363; (TS27, RNA in situ) PMID:21246660; 3 more
- Xbp1 (X-box binding protein 1): (TS27, RNA in situ) PMID:32758541

Further genes annotated to more specific terms (76):
- Set (SET nuclear proto-oncogene)
- Prrx2 (paired related homeobox 2)
- Casp3 (caspase 3)
- Lhx8 (LIM homeobox protein 8)
- Sema3a (sema domain, immunoglobulin domain (Ig), short basic domain, secreted, (semaphorin) 3A)
- Slc26a2 (solute carrier family 26 (sulfate transporter), member 2)
- Fgf3 (fibroblast growth factor 3)
- Pdgfa (platelet derived growth factor, alpha)
- Ntn3 (netrin 3)
- Traf1 (TNF receptor-associated factor 1)
- Pdgfra (platelet derived growth factor receptor, alpha polypeptide)
- Egfr (epidermal growth factor receptor)
- Slc26a1 (solute carrier family 26 (sulfate transporter), member 1)
- Dact1 (dishevelled-binding antagonist of beta-catenin 1)
- Msx2 (msh homeobox 2)
- Mir875 (microRNA 875)
- Pgk1 (phosphoglycerate kinase 1)
- Bmpr2 (bone morphogenetic protein receptor type 2)
- Tuft1 (tuftelin 1)
- Dlx2 (distal-less homeobox 2)
- Tgfb2 (transforming growth factor, beta 2)
- Reln (reelin)
- Dmp1 (dentin matrix protein 1)
- Hsp90aa1 (heat shock protein 90, alpha (cytosolic), class A member 1)
- Tjp1 (tight junction protein 1)
- Pdgfrb (platelet derived growth factor receptor, beta polypeptide)
- Dab1 (disabled 1)
- Pianp (PILR alpha associated neural protein)
- Dnaja1 (DnaJ heat shock protein family (Hsp40) member A1)
- Gapdh (glyceraldehyde-3-phosphate dehydrogenase)
- Ptch2 (patched 2)
- Brd9 (bromodomain containing 9)
- Sdc1 (syndecan 1)
- Fam20c (FAM20C, golgi associated secretory pathway kinase)
- Dact3 (dishevelled-binding antagonist of beta-catenin 3)
- Mir145a (microRNA 145a)
- Pcna (proliferating cell nuclear antigen)
- Sack1h (scaffolding CK1 anchoring protein H)
- Crabp2 (cellular retinoic acid binding protein II)
- Fgf10 (fibroblast growth factor 10)
- Ibsp (integrin binding sialoprotein)
- Rab23 (RAB23, member RAS oncogene family)
- Tmsb10 (thymosin beta 10)
- Prkar1a (protein kinase, cAMP dependent regulatory, type I, alpha)
- Prnp (prion protein)
- Ncam1 (neural cell adhesion molecule 1)
- Pdlim7 (PDZ and LIM domain 7)
- Satb2 (special AT-rich sequence binding protein 2)
- Erbb2 (erb-b2 receptor tyrosine kinase 2)
- Egr1 (early growth response 1)
- Ptch1 (patched 1)
- Pdgfb (platelet derived growth factor subunit B)
- Pcdhga12 (protocadherin gamma subfamily A, 12)
- Traf4 (TNF receptor associated factor 4)
- Bsg (basigin)
- Dkk1 (dickkopf WNT signaling pathway inhibitor 1)
- Rpl21 (ribosomal protein L21)
- Mki67 (antigen identified by monoclonal antibody Ki 67)
- Zfp354c (zinc finger protein 354C)
- Epas1 (endothelial PAS domain protein 1)
- Cdc50b (cell division cycle 50 P4-ATPase accessory subunit B)
- Pax9 (paired box 9)
- Tor1aip2 (torsin A interacting protein 2)
- Sost (sclerostin)
- Klf4 (Kruppel-like transcription factor 4 (gut))
- Appl2 (adaptor protein, phosphotyrosine interaction, PH domain and leucine zipper containing 2)
- mt-Atp6 (ATP synthase 6, mitochondrial)
- Mir143 (microRNA 143)
- Hspa8 (heat shock protein family A (Hsp70) member 8)
- Map1lc3a (microtubule-associated protein 1 light chain 3 alpha)
- Kdr (kinase insert domain protein receptor)
- Creb3l1 (cAMP responsive element binding protein 3-like 1)
- Hif1a (hypoxia inducible factor 1, alpha subunit)
- Crabp1 (cellular retinoic acid binding protein I)
- Ctnnb1 (catenin beta 1)
- Traf6 (TNF receptor-associated factor 6)
